Organism: Homo sapiens
Source: Probes & Drugs

Targets (7):
- DPP7 (dipeptidyl peptidase 7): biochemical pActivity 6.59
- DPP8 (dipeptidyl peptidase 8): biochemical pActivity 6.94
- FAP (fibroblast activation protein alpha): biochemical pActivity 7.78
- DPP4 (dipeptidyl peptidase 4): biochemical pActivity 8.77
- PREP (prolyl endopeptidase): biochemical pActivity 7.35
- PKNOX1 (PBX/knotted 1 homeobox 1): biochemical pActivity 4.46
- DPP9 (dipeptidyl peptidase 9): biochemical pActivity 7.27

Compound: TALABOSTAT
